OR2T11 (Homo sapiens): relations recorded in curated interaction databases

OR2T11 interacts with H2BC9 (IntAct/BioGRID) [PMID 30021884].